Organism: Homo sapiens
Source: Probes & Drugs

Targets (13):
- AAK1 (AP2 associated kinase 1): biochemical pActivity 5.97
- ALK (ALK receptor tyrosine kinase): biochemical pActivity 5.62
- EGFR (epidermal growth factor receptor): biochemical pActivity 5.93
- FLT3 (fms related receptor tyrosine kinase 3): biochemical pActivity 5.88
- GAK (cyclin G associated kinase): biochemical pActivity 4.54
- IRAK4 (interleukin 1 receptor associated kinase 4): biochemical pActivity 4.47
- JAK3 (Janus kinase 3): inhibitor; cellular pActivity 5.04; drug target
- KDR (kinase insert domain receptor): cellular pActivity 5.55
- RET (ret proto-oncogene): biochemical pActivity 5.4
- RIPK2 (receptor interacting serine/threonine kinase 2): biochemical pActivity 5.23
- RPS6KA6 (ribosomal protein S6 kinase A6): biochemical pActivity 5.23
- SLK (STE20 like kinase): biochemical pActivity 5.36
- STK10 (serine/threonine kinase 10): biochemical pActivity 5.58

Compound: WHI-P131
